Gene set: Jaw Keratocyst
Species: Homo sapiens
Database: Harmonizome dataset DisGeNET Gene-Disease Associations
Link: https://www.disgenet.org/browser/0/1/0/C0341038
Set type: disease
Association: gene-disease associations curated from genetic association studies
Measurement: genetic association by data aggregation from genome-wide association and other genetic association studies

Genes (49):
- ATF4 (activating transcription factor 4)
- BCL2 (BCL2 apoptosis regulator)
- BMP4 (bone morphogenetic protein 4)
- BRAF (B-Raf proto-oncogene, serine/threonine kinase)
- CCDC6 (coiled-coil domain containing 6)
- CCND1 (cyclin D1)
- CD274 (CD274 molecule)
- CDKN1A (cyclin dependent kinase inhibitor 1A)
- CDKN2A (cyclin dependent kinase inhibitor 2A)
- CKAP4 (cytoskeleton associated protein 4)
- DCTN6 (dynactin subunit 6)
- F9 (coagulation factor IX)
- FGF8 (fibroblast growth factor 8)
- FZD3 (frizzled class receptor 3)
- GLI1 (GLI family zinc finger 1)
- GLI2 (GLI family zinc finger 2)
- GLI3 (GLI family zinc finger 3)
- HIF1A (hypoxia inducible factor 1 subunit alpha)
- HSPG2 (heparan sulfate proteoglycan 2)
- IFI27 (interferon alpha inducible protein 27)
- MAPK10 (mitogen-activated protein kinase 10)
- MDM2 (MDM2 proto-oncogene)
- MIB1 (MIB E3 ubiquitin protein ligase 1)
- MKI67 (marker of proliferation Ki-67)
- MME (membrane metalloendopeptidase)
- MMP1 (matrix metallopeptidase 1)
- MMP13 (matrix metallopeptidase 13)
- MMP8 (matrix metallopeptidase 8)
- NOTCH1 (notch receptor 1)
- NSG1 (neuronal vesicle trafficking associated 1)
- PCNA (proliferating cell nuclear antigen)
- PDPN (podoplanin)
- PI3 (peptidase inhibitor 3)
- PSMD9 (proteasome 26S subunit, non-ATPase 9)
- PTCH1 (patched 1)
- RB1 (RB transcriptional corepressor 1)
- RET (ret proto-oncogene)
- RPE65 (retinoid isomerohydrolase RPE65)
- TAS2R38 (taste 2 receptor member 38)
- TCEAL1 (transcription elongation factor A like 1)
- TICAM2 (TIR domain containing adaptor molecule 2)
- TMED7 (transmembrane p24 trafficking protein 7)
- TMED7-TICAM2 (TMED7-TICAM2 readthrough)
- TNFSF11 (TNF superfamily member 11)
- TP53 (tumor protein p53)
- TP63 (tumor protein p63)
- UVRAG (UV radiation resistance associated)
- VDR (vitamin D receptor)
- ZNRD2 (zinc ribbon domain containing 2)
